GO term: box C/D sno(s)RNA binding
Species: Saccharomyces cerevisiae S288C
Database: Gene Ontology annotations
Description: Binding to a box C/D small nucleolar RNA.
Identifier: GO:0034512
Parent terms: is a snoRNA binding
Aspect: molecular function
Evidence codes: IDA direct assay

Genes annotated directly (1):
- RRP5 (Rrp5p): enables, IDA (has input SNR128) PMID:24239293
